Organism: Homo sapiens
Source: Harmonizome dataset Reactome Pathways 2024
Set type: pathway
Association: protein-pathway associations from curated pathways
Measurement: association by literature curation

Genes (995):
AAAS, ABI1, ABI2, ABL1, ACE2, ACTB, ACTG1, ACTR2, ACTR3, ADAM17, ADCY1, ADCY2, ADCY3, ADCY4, ADCY5, ADCY6, ADCY7, ADCY8, ADCY9, ADORA2B, ADRM1, AGRN, AHCYL1, AKT1, AKT2,
AKT3, ANO1, ANO10, ANO2, ANO3, ANO4, ANO5, ANO6, ANO7, ANO8, ANO9, ANTXR1, ANTXR2, AP1B1, AP1G1, AP1M1, AP1M2, AP1S1, AP1S2, AP1S3, AP2A1, AP2A2, AP2B1, AP2M1, AP2S1,
APOBEC3G, APP, ARF1, ARID4A, ARID4B, ARIH1, ARPC1A, ARPC1B, ARPC2, ARPC3, ARPC4, ARPC5, ATG14, ATP1A1, ATP1A2, ATP1A3, ATP1A4, ATP1B1, ATP1B2, ATP1B3, ATP6V1H, B2M, BAIAP2, BANF1, BCAP31,
BCL2L1, BECN1, BLNK, BLOC1S6, BRD4, BRK1, BRMS1, BST2, BTK, BTRC, C3, C3AR1, CALM1, CALR, CANX, CASP1, CAV1, CBL, CBLL1, CBX1, CCNC, CCNH, CCNK, CCNT1, CCNT2,
CCR5, CD14, CD163, CD209, CD247, CD28, CD3G, CD4, CD46, CD79A, CD79B, CD8B, CD9, CDC42, CDH1, CDK19, CDK7, CDK8, CDK9, CEBPD, CHD3, CHD4, CHMP1A, CHMP2A, CHMP2B,
CHMP3, CHMP4A, CHMP4B, CHMP4C, CHMP5, CHMP6, CHMP7, CHUK, CLEC4M, CLTA, CLTC, CNBP, COMT, CORO1A, CPSF4, CRB3, CRBN, CREB1, CREBBP, CRK, CSNK1A1, CSNK2A1, CSNK2A2, CSNK2B, CTDP1,
CTNNB1, CTNND1, CTSG, CTSL, CUL3, CUL5, CX3CR1, CXCR4, CYBA, CYFIP1, CYFIP2, CYSLTR1, CYSLTR2, DAD1, DAXX, DBP, DDOST, DDX20, DDX5, DNAJC3, DOCK1, DOCK2, DPEP1, DPEP2, DUSP16,
DUT, DVL1, DVL2, DVL3, DYNC1H1, DYNC1I1, DYNC1I2, DYNC1LI1, DYNC1LI2, DYNLL1, DYNLL2, EDEM2, EED, EEF1A1, EEF2, EGFR, EIF2AK2, ELK1, ELL, ELMO1, ELMO2, ELOA, ELOA2, ELOB, ELOC,
ENO1, ENTPD1, ENTPD5, EP300, EPS15, ERCC2, ERCC3, EZH2, FAU, FCGR1A, FCGR2A, FCGR3A, FEN1, FGR, FKBP1A, FKBP4, FNTA, FNTB, FURIN, FUT8, FXYD1, FXYD2, FXYD3, FXYD4, FXYD6,
FXYD7, FYN, FZD7, G3BP1, G3BP2, GALNT1, GANAB, GATAD2A, GATAD2B, GEMIN2, GEMIN4, GEMIN5, GEMIN6, GEMIN7, GEMIN8, GGT1, GGT5, GJA1, GNAI1, GNAI2, GNAI3, GNAS, GNAT3, GNAZ, GNB1,
GNB2, GNB3, GNB4, GNB5, GNG10, GNG11, GNG12, GNG13, GNG2, GNG3, GNG4, GNG5, GNG7, GNG8, GNGT1, GNGT2, GNL3, GOLGA7, GPC1, GPC2, GPC3, GPC4, GPC5, GPC6, GPS2,
GRB2, GRSF1, GSDMD, GSK3A, GSK3B, GTF2A1, GTF2A2, GTF2B, GTF2E1, GTF2E2, GTF2F1, GTF2F2, GTF2H1, GTF2H2, GTF2H3, GTF2H4, GTF2H5, GUCY2C, H2AC1, H2AC11, H2AC12, H2AC14, H2AC18, H2AC20, H2AC21,
H2AC25, H2AC4, H2AC6, H2AC7, H2BC1, H2BC11, H2BC12, H2BC13, H2BC14, H2BC15, H2BC17, H2BC18, H2BC21, H2BC26, H2BC3, H2BC4, H2BC5, H2BC9, H3C15, H3C8, H4C1, HAVCR1, HBEGF, HCK, HDAC1,
HDAC2, HDAC3, HERC5, HFE, HGS, HLA-A, HLA-B, HLA-C, HLA-E, HLA-F, HLA-G, HMG20B, HMGA1, HMOX1, HNRNPA1, HNRNPK, HSP90AA1, HSP90AB1, HSPA1A, HSPA8, HSPG2, IFIH1, IFNA1, IFNA10, IFNA14,
IFNA16, IFNA17, IFNA2, IFNA21, IFNA4, IFNA5, IFNA6, IFNA7, IFNA8, IFNAR1, IFNAR2, IFNB1, IFNGR1, IFNGR2, IGF1R, IGH, IGL, IGLL5, IKBKB, IKBKE, IKBKG, IL10, IL17A, IL17F, IL17RA,
IL17RC, IL18, IL1A, IL1B, IL1R1, IL6, IL6R, IMPDH1, IMPDH2, IPO5, IRAK1, IRAK2, IRF3, IRF7, IRS1, ISCU, ISG15, ITCH, ITGA4, ITGB1, ITPR1, ITPR2, ITPR3, JAK1, JAK2,
JAK3, JUN, KDM1A, KEAP1, KPNA1, KPNA2, KPNA3, KPNA4, KPNA5, KPNA7, KPNB1, LARP1, LCK, LIG1, LIG4, LOC102723407, LOC124904439, LTF, LY96, LYN, MAGT1, MAN1B1, MAN2A1, MAP1B, MAP1LC3B,
MAP2K1, MAP2K2, MAP2K3, MAP2K4, MAP2K6, MAP2K7, MAP3K7, MAPK1, MAPK14, MAPK3, MAPK8, MASP1, MASP2, MAVS, MBD3, MBL2, MED1, MED10, MED11, MED12, MED13, MED13L, MED14, MED15, MED16,
MED17, MED18, MED19, MED20, MED21, MED22, MED23, MED24, MED25, MED26, MED27, MED28, MED29, MED30, MED31, MED4, MED6, MED7, MED8, MED9, MEFV, MET, MGAT1, MGAT2, MGAT4A,
MGAT4B, MGAT4C, MGAT5, MNAT1, MOGS, MRC1, MTA1, MTA2, MTA3, MVB12A, MVB12B, MYH2, MYH9, MYO10, MYO1C, MYO5A, MYO9B, NCBP1, NCBP2, NCK1, NCKAP1, NCKAP1L, NCKIPSD, NCOR1, NCOR2,
NDC1, NEDD4L, NELFA, NELFB, NELFCD, NELFE, NFE2L2, NFKB1, NFKB2, NFKBIA, NHERF4, NLRP12, NLRP3, NMI, NMT1, NMT2, NOD1, NOD2, NOS2, NOX1, NOXA1, NOXO1, NPIPB3, NPM1, NR3C1,
NRP1, NT5E, NUCLEOLIN, NUP107, NUP133, NUP153, NUP155, NUP160, NUP188, NUP205, NUP210, NUP214, NUP35, NUP37, NUP42, NUP43, NUP50, NUP54, NUP58, NUP62, NUP85, NUP88, NUP93, NUP98, OAS2,
OCA2, P2RX4, P2RX7, PABPN1, PACS1, PAK2, PALS1, PARP1, PARP10, PARP14, PARP16, PARP4, PARP6, PARP8, PARP9, PATJ, PBRM1, PCBP2, PCSK1, PCSK2, PDCD1, PDCD6IP, PDPK1, PGK1, PHF21A,
PIK3C3, PIK3R4, PKLR, PLCG1, PLCG2, PLK2, PML, POLR2A, POLR2B, POLR2C, POLR2D, POLR2E, POLR2F, POLR2G, POLR2H, POLR2I, POLR2J, POLR2K, POLR2L, POM121, POM121C, PPIA, PPIB, PPIG, PPIH,
PPP1CA, PPP1CB, PPP1CC, PRKACA, PRKACB, PRKACG, PRKAR1A, PRKAR1B, PRKAR2A, PRKAR2B, PRKCSH, PRKX, PRMT1, PSIP1, PSMA1, PSMA2, PSMA3, PSMA4, PSMA5, PSMA6, PSMA7, PSMB1, PSMB2, PSMB3, PSMB4,
PSMB5, PSMB6, PSMB7, PSMC1, PSMC2, PSMC3, PSMC4, PSMC5, PSMC6, PSMD1, PSMD11, PSMD12, PSMD13, PSMD14, PSMD2, PSMD3, PSMD6, PSMD7, PSMD8, PSTPIP1, PTGES3, PTK2, PTPN11, PTPN6, PYCARD,
RAB5A, RAB5B, RAB5C, RAB7A, RAC1, RAE1, RAN, RANBP1, RANBP2, RANGAP1, RB1, RBBP4, RBBP7, RBX1, RCAN3, RCC1, RCOR1, RELA, REST, RHBDF2, RIGI, RIPK1, RIPK2, RIPK3, RNF135,
RNF213, RNGTT, RNMT, ROCK1, ROCK2, RPL10, RPL10A, RPL10L, RPL11, RPL12, RPL13, RPL13A, RPL14, RPL15, RPL17, RPL18, RPL18A, RPL19, RPL21, RPL22, RPL22L1, RPL23, RPL23A, RPL24, RPL26,
RPL26L1, RPL27, RPL27A, RPL28, RPL29, RPL3, RPL30, RPL31, RPL32, RPL34, RPL35, RPL35A, RPL36, RPL36A, RPL36AL, RPL37, RPL37A, RPL38, RPL39, RPL39L, RPL3L, RPL4, RPL41, RPL5, RPL6,
RPL7, RPL7A, RPL8, RPL9, RPLP0, RPLP1, RPLP2, RPN1, RPN2, RPS10, RPS11, RPS12, RPS13, RPS14, RPS15, RPS15A, RPS16, RPS17, RPS18, RPS19, RPS2, RPS20, RPS21, RPS23, RPS24,
RPS25, RPS26, RPS27, RPS27A, RPS27L, RPS28, RPS29, RPS3, RPS3A, RPS4X, RPS4Y1, RPS4Y2, RPS5, RPS6, RPS7, RPS8, RPS9, RPSA, RRM1, RUNX1, S1PR1, SAP18, SAP30, SAP30L, SAR1B,
SDC1, SDC2, SDC3, SDC4, SEC11A, SEC11C, SEC13, SEC23A, SEC24A, SEC24B, SEC24C, SEC24D, SEH1L, SEM1, SERPINE1, SFN, SFPQ, SFTPD, SH3GL1, SH3GL2, SH3GL3, SH3KBP1, SIGMAR1, SIKE1, SKP1,
SLC25A4, SLC25A5, SLC25A6, SMAD3, SMAD4, SMN1, SNAP25, SNF8, SNRPB, SNRPD1, SNRPD2, SNRPD3, SNRPE, SNRPF, SNRPG, SOS1, SP1, SPCS1, SPCS2, SPCS3, SRC, SRPK1, SRPK2, SSRP1, ST3GAL1,
ST3GAL2, ST3GAL3, ST3GAL4, ST6GAL1, ST6GALNAC2, ST6GALNAC3, ST6GALNAC4, STAM, STAM2, STAT1, STAT2, STING1, STT3A, STX1A, STX1B, SUDS3, SUGT1, SUMO1, SUPT16H, SUPT4H1, SUPT5H, SUZ12, SV2A, SV2B, SV2C,
SYK, SYT1, SYT2, TAB1, TAB2, TAB3, TAF1, TAF10, TAF11, TAF12, TAF13, TAF15, TAF1L, TAF2, TAF3, TAF4, TAF4B, TAF5, TAF6, TAF7, TAF7L, TAF9, TAF9B, TARBP1, TBK1,
TBL1X, TBL1XR1, TBP, TCEA1, TGFB1, TJP1, TKFC, TLR1, TLR2, TLR3, TLR4, TLR6, TLR7, TLR8, TLR9, TMPRSS2, TOMM70, TPR, TRAF3, TRAF6, TRIM25, TRIM27, TRIM28, TRIM4, TRMT1,
TSG101, TUBA1A, TUBA1B, TUBA1C, TUBA3C, TUBA3E, TUBA4A, TUBA4B, TUBA8, TUBAL3, TUBB, TUBB1, TUBB2A, TUBB2B, TUBB3, TUBB4A, TUBB4B, TUBB6, TUBB8, TUBB8B, TUFM, TUSC3, TXN, TXN2, TXNIP,
TXNRD1, TYK2, UBA52, UBAP1, UBB, UBC, UBE2I, UBE2L6, UBE2N, UBE2V1, UCN3, USH2A, UVRAG, VAMP1, VAMP2, VAV1, VAV2, VAV3, VCP, VEGFA, VHL, VPS11, VPS16, VPS18, VPS25,
VPS28, VPS33A, VPS33B, VPS36, VPS37A, VPS37B, VPS37C, VPS37D, VPS39, VPS41, VPS45, VPS4A, VPS4B, VTA1, WAS, WASF1, WASF2, WASF3, WASL, WIPF1, WIPF2, WIPF3, WNT5A, XK, XPO1,
XRCC4, XRCC5, XRCC6, YES1, YWHAB, YWHAE, YWHAG, YWHAH, YWHAQ, YWHAZ, ZBP1, ZCRB1, ZDHHC11, ZDHHC2, ZDHHC20, ZDHHC3, ZDHHC5, ZDHHC8, ZDHHC9, ZNF384

Gene list: Infectious disease
Link: https://reactome.org/PathwayBrowser/#/R-HSA-5663205
